Relations of Homo sapiens DNMT3A in curated interaction databases, through Pathway Commons

DNMT3A interacts with ADIPOQ (BIND) [PMID 15688037]; ARPC4 (BIND) [PMID 15688037]; CBX1 (BioGRID) [PMID 12711675]; CBX4 (BioGRID) [PMID 17439403]; CBX5 (IntAct/BioGRID) [PMID 12867029, 17470536, 19834512]; CCDC14 (BIND) [PMID 15688037]; CDC73 (BioGRID) [PMID 21406692]; CENPA (BioGRID) [PMID 34079125]; CLASP2 (BIND) [PMID 15688037]; COMMD6 (BioGRID) [PMID 35271311]; CREM (IntAct) [PMID 21976679]; CTDSPL (BIND) [PMID 15688037]; CTR9 (BioGRID) [PMID 21406692]; CUL4B (BioGRID) [PMID 24292684]; DAXX (BioGRID) [PMID 23548901]; DCAF8 (BioGRID) [PMID 34429321]; DDA1 (BioGRID) [PMID 37689310]; DDB1 (BioGRID) [PMID 24292684]; DNMT1 (BIND/BioGRID/HPRD) [PMID 12145218, 21406692, 29691401]; DNMT3B (IntAct/BioGRID/HPRD) [PMID 12145218, 12867029, 14752048, 16331260, 16682412, 20923784 and 3 more]; DNMT3L (BIND/IntAct/DIP/BioGRID/HPRD) [PMID 11934864, 12777184, 15105426, 15861382, 17687327, 20211142 and 2 more]; EED (IntAct/BioGRID/HPRD) [PMID 16357870]; EHMT1 (BioGRID) [PMID 22086334]; EHMT2 (BioGRID) [PMID 22086334]; EPHA3 (BIND) [PMID 15688037].
DNMT3A interacts with EZH2 (IntAct/BioGRID/HPRD) [PMID 16357870, 24074865]; F8A1 (BioGRID) [PMID 19139273]; F8A2 (BioGRID) [PMID 19139273]; F8A3 (BioGRID) [PMID 19139273]; FHIT (BIND) [PMID 15688037]; GAP43 (BIND) [PMID 15688037]; GATA4 (BioGRID) [PMID 35182466]; H2AX (BioGRID) [PMID 28242625]; H2AZ1 (BioGRID) [PMID 28242625]; H2BC10 (IntAct/BioGRID) [PMID 25281560, 34079125]; H2BC4 (IntAct/BioGRID) [PMID 25281560, 34079125]; H2BC6 (IntAct/BioGRID) [PMID 25281560, 34079125]; H2BC7 (IntAct/BioGRID) [PMID 25281560, 34079125]; H2BC8 (IntAct/BioGRID) [PMID 25281560, 34079125]; H3-3A (IntAct/BioGRID) [PMID 19834512, 36089195]; H3-3B (IntAct/BioGRID) [PMID 19834512, 36089195]; H3C1 (IntAct/BioGRID) [PMID 19834512, 20223770, 25281560, 26912663, 34079125, 36089195]; H3C10 (IntAct/BioGRID) [PMID 19834512, 20223770, 25281560, 26912663, 34079125, 36089195]; H3C11 (IntAct/BioGRID) [PMID 19834512, 20223770, 25281560, 26912663, 34079125, 36089195]; H3C12 (IntAct/BioGRID) [PMID 19834512, 20223770, 25281560, 26912663, 34079125, 36089195]; H3C2 (IntAct/BioGRID) [PMID 19834512, 20223770, 25281560, 26912663, 34079125, 36089195]; H3C3 (IntAct/BioGRID) [PMID 19834512, 20223770, 25281560, 26912663, 34079125, 36089195]; H3C4 (IntAct/BioGRID) [PMID 19834512, 20223770, 25281560, 26912663, 34079125, 36089195]; H3C6 (IntAct/BioGRID) [PMID 19834512, 20223770, 25281560, 26912663, 34079125, 36089195]; H3C7 (IntAct/BioGRID) [PMID 19834512, 20223770, 25281560, 26912663, 34079125, 36089195].
DNMT3A interacts with H3C8 (IntAct/BioGRID) [PMID 19834512, 20223770, 25281560, 26912663, 34079125, 36089195]; HDAC1 (BioGRID/HPRD) [PMID 11350943, 16682412, 19786833]; HESX1 (BIND) [PMID 15688037]; HIC1 (BioGRID) [PMID 27720955]; HNRNPH1 (BioGRID) [PMID 26760575]; IL17A (IntAct) [PMID 22025620]; IL2 (IntAct) [PMID 21976679]; IRF9 (BioGRID) [PMID 19786833]; KCNAB1 (BIND) [PMID 15688037]; LEO1 (BioGRID) [PMID 21406692]; LTF (BIND) [PMID 15688037]; MACROH2A1 (BioGRID) [PMID 28242625]; MANF (BIND) [PMID 15688037]; MAPKAPK3 (BIND) [PMID 15688037]; MDFI (IntAct/BioGRID) [PMID 32296183]; MEOX2 (BioGRID) [PMID 32296183]; MKRN2 (BIND) [PMID 15688037]; MLH1 (BIND) [PMID 15688037]; MME (BIND) [PMID 15688037]; MPHOSPH8 (BioGRID) [PMID 22086334]; MYC (BIND/BioGRID/HPRD) [PMID 15616584, 19786833]; MYCN (BioGRID) [PMID 23280764]; NRIP1 (IntAct/BioGRID) [PMID 17972916]; OTX1 (IntAct) [PMID 32296183]; PAF1 (BioGRID) [PMID 21406692].
DNMT3A interacts with PARP1 (BioGRID) [PMID 34079125]; PCDHA4 (BioGRID) [PMID 33961781]; PIAS1 (BioGRID/HPRD) [PMID 14752048, 20966256]; PIAS2 (BioGRID) [PMID 14752048]; POLR1G (BioGRID) [PMID 34079125]; POLR2A (BioGRID) [PMID 21406692]; POLR2C (BioGRID) [PMID 21406692]; POLR2H (BioGRID) [PMID 21406692]; POPDC2 (BIND) [PMID 15688037]; PRDX2 (IntAct) [PMID 30245403]; PRMT5 (IntAct/DIP/BioGRID) [PMID 19234465]; PRNP (BioGRID) [PMID 36543142]; PTGES3 (BioGRID) [PMID 8772199]; PTPRG (BIND) [PMID 15688037]; PXK (BIND) [PMID 15688037]; RAD18 (BioGRID) [PMID 31076518]; RARB (BIND) [PMID 15688037]; RB1 (BioGRID) [PMID 11350943, 23280764]; RBMS3 (BIND) [PMID 15688037]; RBSN (BIND) [PMID 15688037]; RBX1 (BioGRID) [PMID 24292684]; RPL23A (BIND) [PMID 15688037]; RTF1 (BioGRID) [PMID 21406692]; SALL3 (BioGRID) [PMID 19139273]; SCHIP1 (BIND) [PMID 15688037].
DNMT3A interacts with SETDB1 (IntAct/BioGRID/HPRD) [PMID 16682412]; SHQ1 (BIND) [PMID 15688037]; SLFN11 (BioGRID) [PMID 33536335]; SP100 (IntAct/BioGRID) [PMID 25416956]; SPI1 (BioGRID/HPRD) [PMID 16331260]; SSR3 (BIND) [PMID 15688037]; SUV39H1 (BioGRID/HPRD) [PMID 12711675]; TADA3 (BIND) [PMID 15688037]; TCL1A (IntAct/BioGRID) [PMID 25416956, 31515488, 32296183, 33961781]; TDG (BioGRID) [PMID 35414793]; TERF2IP (IntAct/BioGRID) [PMID 21044950]; TET2 (BioGRID) [PMID 29735542]; TFAP2A (BioGRID) [PMID 19786833]; TGFBR2 (BIND) [PMID 15688037]; TM4SF4 (BIND) [PMID 15688037]; TOPBP1 (BIND) [PMID 15688037]; TREX1 (BIND) [PMID 15688037]; TRIM25 (BioGRID) [PMID 29117863]; TRIM28 (BioGRID) [PMID 22055183]; UBE2I (BioGRID/HPRD) [PMID 14752048]; UHRF1 (IntAct/BioGRID) [PMID 19798101, 21745816, 22064703]; UHRF2 (BioGRID) [PMID 22064703]; USP7 (BioGRID) [PMID 21745816]; VHL (BIND) [PMID 15688037]; WFS1 (IntAct) [PMID 32814053].
DNMT3A interacts with ZBTB17 (BIND/BioGRID/HPRD) [PMID 15616584, 19786833]; ZBTB18 (BioGRID/HPRD) [PMID 11350943, 15616584]; ZFP57 (BioGRID) [PMID 22055183]; ZNF263 (BioGRID) [PMID 32051553]; ZNF330 (BioGRID) [PMID 34079125]; ZNF513 (IntAct/BioGRID) [PMID 32296183]; ZRANB1 (BioGRID) [PMID 35944360].
DNMT3A is in a complex with DNMT3L (IntAct/CORUM) [PMID 14681455, 15105426, 17713477, 25383530]; MYC (CORUM) [PMID 15616584]; SETDB1 (CORUM) [PMID 16682412]; ZBTB17 (CORUM) [PMID 15616584].